Organism: Homo sapiens
Source: Gene Ontology annotations
Aspect: molecular function
Evidence codes: EXP inferred from experiment; IBA biological aspect of ancestor; IDA direct assay; IEA electronic annotation; IMP mutant phenotype; ISS sequence or structural similarity; TAS traceable author statement

Genes annotated directly (19):
- NAA10 (N-alpha-acetyltransferase 10, NatA catalytic subunit): enables, IDA (has input UniProtKB:P0DMV8) PMID:27708256; IDA (has input UniProtKB:P0DMV9) PMID:27708256
- KAT2B (lysine acetyltransferase 2B): enables, IDA (has input TCF3) PMID:12435739; IDA (has input TAL1) PMID:15273251; IDA (has input UniProtKB:Q86UQ8) PMID:15273251; IDA (has input MAPRE1) PMID:23001180; 8 more
- NAA50 (N-alpha-acetyltransferase 50, NatE catalytic subunit): enables, IDA PMID:19744929; IBA
- TAF1 (TATA-box binding protein associated factor 1): enables, EXP PMID:15870300; IEA
- CREBBP (CREB binding lysine acetyltransferase): enables, EXP PMID:11154691; IDA (has input TCF3) PMID:12435739; EXP PMID:12738767; IDA (has input TAL1) PMID:15273251; 9 more
- ESCO1 (establishment of sister chromatid cohesion N-acetyltransferase 1): enables, EXP PMID:14576321; EXP PMID:15958495; EXP PMID:18614053; IDA PMID:27112597; 2 more
- GTF2B (general transcription factor IIB): enables, IDA PMID:12931194; IEA
- GTF3C4 (general transcription factor IIIC subunit 4): enables, EXP PMID:10523658; IEA
- NAT8 (N-acetyltransferase 8 (putative)): enables, IDA PMID:19011241; EXP PMID:22267734; IDA PMID:24556617; EXP PMID:31945187; 1 more
- KAT5 (lysine acetyltransferase 5): enables, IDA (has input TP53) PMID:17189187; IMP (has input FOXP3) PMID:24012345; IDA (has input FOXP3) PMID:24835996; IDA (has input KAT5) PMID:25301942; 14 more
- KAT6B (lysine acetyltransferase 6B): enables, EXP PMID:10497217; IDA (has input KAT6B) PMID:11965546; IEA
- KAT8 (lysine acetyltransferase 8): enables, IDA (has input TP53) PMID:17189187; IDA (has input TP53) PMID:19854137; IDA (has input KDM1A; part of negative regulation of epithelial to mesenchymal transition) PMID:27292636; IDA (has input ALKBH5) PMID:37369679; 3 more
- KAT2A (lysine acetyltransferase 2A): enables, IDA (has input PPARGC1A; part of negative regulation of gluconeogenesis) PMID:16753578; EXP PMID:17301242; IDA (has input PPARGC1A; part of negative regulation of gluconeogenesis) PMID:23142079; IDA PMID:27796307; 5 more
- BLOC1S1 (biogenesis of lysosomal organelles complex 1 subunit 1): enables, IMP (has input RICTOR; part of positive regulation of TORC2 signaling) PMID:38281616
- KAT6A (lysine acetyltransferase 6A): enables, EXP PMID:11313971; EXP PMID:11742995; IEA
- ESCO2 (establishment of sister chromatid cohesion N-acetyltransferase 2): enables, EXP PMID:15958495; IBA; IEA
- HAT1 (histone acetyltransferase 1): enables, EXP PMID:11585814; EXP PMID:22615379; EXP PMID:9427644; IEA
- NAT8B (N-acetyltransferase 8B (putative, gene/pseudogene)): enables, IDA PMID:19011241; EXP PMID:22267734; IDA PMID:24556617; EXP PMID:31945187; 1 more
- EP300 (EP300 lysine acetyltransferase): enables, IDA (has input TCF3) PMID:12435739; EXP PMID:15448695; IDA (has input STAT3) PMID:15653507; IDA PMID:15919823; 16 more

Genes annotated directly: enables, IEA (9):
ABHD14B, CDY1, CDY2A, CLOCK, KAT7, MCM3AP, NAA60, NCOA1, NCOA3

Further genes annotated to more specific terms (18):
ATAT1, ATF2, BRD1, BRPF1, BRPF3, ING3, ING4, JADE1, JADE2, KAT14, MEAF6, NAA40, PHF10, TADA2A, TAF10, TAF1L, TAF9, USP22

GO term: protein-lysine-acetyltransferase activity
Catalysis of the reaction: L-lysyl-[protein] + acetyl-CoA = N6-acetyl-L-lysyl-[protein] + CoA + H+.
Identifier: GO:0061733
Synonyms: peptide-lysine-acetyltransferase activity; peptide-lysine-N-acetylase activity; peptide-lysine-N-acetyltransferase activity; protein acetylase activity; protein acetyltransferase activity; protein-lysine-N-acetylase activity
Parent terms: is a protein N-acetyltransferase activity
Child terms with annotated genes: histone acetyltransferase activity (34); tubulin N-acetyltransferase activity (1)
